Lung_Gordon03_7genes
Homo sapiens, GeneSigDB

Table 1. Lung cancer prognostic genes (four genes most significantly overexpressed in poor outcome samples and all three of the genes expressed at relatively higher levels in good outcome samples) Average expression level in good outcome samples/average expression level in poor outcome samples.

Tissue: Lung
Study organism: Human
Platform: affy_HuGeneFL
Source paper: PMID 14504202, table11

Genes (6):
S100P, SLC2A1, IL23A, FXYD3, MST1R, LPIN2
